Organism: Danio rerio
Source: FishEnrichr library Phenotype GeneRIF Predicted zscore
Set type: genes predicted for the term from their co-expression with genes already linked to it

Genes (101):
abcc6a, akap12b, amotl2a, apela, arf1, asb11, bmp2b, bmp4, bmp7a, bms1, ccn2a, ccnd1, cdc25b, cdt1, cdx4, cert1a, chd7, chrd, col9a1b, ctcf, cyp26a1, ddx27, ddx39ab, dhx16, dkc1,
dld, dvl2, egf, elavl1a, entpd5a, esco2, etv4, etv5b, eve1, ezh2, fbl, fgf3, fgf4, fgfr1a, foxa3, foxi1, fzd7b, fzd8a, gbx1, gpc4, gsc, gspt1l, has2, hcfc1a, hdac1,
her1, her7, hes6, id1, ihhb, kri1, lft1, mespbb, metap2b, mgp, mych, ncaph, net1, nipblb, nog1, noto, nucleolin, pou5f3, prickle1b, rac1a, rad21a, rarab, rasl11b, rbmx, ror2,
ruvbl2, sae1, sall4, shhb, slc43a1a, smarca4a, smo, snai1a, snu13b, snw1, sox11a, sox11b, sparc, ssrp1a, stm, tbxta, tdgf1, tp53, vangl2, vox, vrtn, wdr43, wnt11, wnt5b, yap1,
znf703

Gene list: floor plate
